# nuclear receptor binding

Organism: Macaca mulatta
Source: Gene Ontology annotations
Aspect: molecular function
Evidence codes: IBA biological aspect of ancestor; IEA electronic annotation; ISS sequence or structural similarity

Binding to a nuclear receptor protein. Nuclear receptor proteins are DNA-binding transcription factors which are regulated by binding to a ligand.

Genes annotated directly (9):
- CTNNB1 (catenin beta 1): enables, IBA; IEA
- JUP (junction plakoglobin): enables, IBA
- NCOA1 (nuclear receptor coactivator 1): enables, IEA; IBA
- NCOA2 (nuclear receptor coactivator 2): enables, IEA; IBA
- NCOA3 (nuclear receptor coactivator 3): enables, IEA; IBA
- NR0B1 (nuclear receptor subfamily 0 group B member 1): enables, IBA; IEA; ISS
- NR0B2 (nuclear receptor subfamily 0 group B member 2): enables, IBA
- SMARCE1 (SWI/SNF related, matrix associated, actin dependent regulator of chromatin, subfamily e, member 1): enables, IBA; IEA
- TACC2 (transforming acidic coiled-coil containing protein 2): enables, IBA; IEA

Genes annotated directly: enables, IEA (29):
- ACTN4 (actinin alpha 4)
- ARID1A (AT-rich interaction domain 1A)
- BCAS3 (BCAS3 microtubule associated cell migration factor)
- BUD31 (BUD31 homolog)
- CRX (cone-rod homeobox)
- CRY1 (cryptochrome circadian regulator 1)
- CRY2 (cryptochrome circadian regulator 2)
- EP300 (E1A binding protein p300)
- HIF1A (hypoxia inducible factor 1 subunit alpha)
- LRIF1 (ligand dependent nuclear receptor interacting factor 1)
- MED1 (mediator complex subunit 1)
- MYOD1 (myogenic differentiation 1)
- NCOA7 (nuclear receptor coactivator 7)
- NCOR1 (nuclear receptor corepressor 1)
- NR1I2 (nuclear receptor subfamily 1 group I member 2)
- NRIP1 (nuclear receptor interacting protein 1)
- PPARGC1A (PPARG coactivator 1 alpha)
- PROX1 (prospero homeobox 1)
- SIRT1 (sirtuin 1)
- SLC30A9 (solute carrier family 30 member 9)
- SMAD3 (SMAD family member 3)
- SMARCD3 (SWI/SNF related, matrix associated, actin dependent regulator of chromatin, subfamily d, member 3)
- SNW1 (SNW domain containing 1)
- TACC1 (transforming acidic coiled-coil containing protein 1)
- TADA3 (transcriptional adaptor 3)
- TAF1 (TATA-box binding protein associated factor 1)
- TCF7L2 (transcription factor 7 like 2)
- TRIM24 (tripartite motif containing 24)
- TRIP4 (thyroid hormone receptor interactor 4)

Further genes annotated to more specific terms (64):
- ARID5A (AT-rich interaction domain 5A)
- BRD8 (bromodomain containing 8)
- CALR (calreticulin)
- CCDC62 (coiled-coil domain containing 62)
- CNOT1 (CCR4-NOT transcription complex subunit 1)
- CTBP2 (C-terminal binding protein 2)
- DCAF1 (DDB1 and CUL4 associated factor 1)
- DDX5 (DEAD-box helicase 5)
- DDX54 (DEAD-box helicase 54)
- DNAAF4 (dynein axonemal assembly factor 4)
- ESR1 (estrogen receptor 1)
- FOXH1 (forkhead box H1)
- FOXP1 (forkhead box P1)
- GTF2B (general transcription factor IIB)
- GTF2H1 (general transcription factor IIH subunit 1)
- KDM1A (lysine demethylase 1A)
- KDM3A (lysine demethylase 3A)
- KDM4C (lysine demethylase 4C)
- KDM5D (lysine demethylase 5D)
- LATS1 (large tumor suppressor kinase 1)
- LCOR (ligand dependent nuclear receptor corepressor)
- LEF1 (lymphoid enhancer binding factor 1)
- LOC700564 (melanoma antigen preferentially expressed in tumors)
- MED12 (mediator complex subunit 12)
- MED13 (mediator complex subunit 13)
- MED16 (mediator complex subunit 16)
- MED25 (mediator complex subunit 25)
- MED30 (mediator complex subunit 30)
- MED4 (mediator complex subunit 4)
- MMS19 (MMS19 cytosolic iron-sulfur assembly component)
- NCOA6 (nuclear receptor coactivator 6)
- NKX3-1 (NK3 homeobox 1)
- NR1H4 (nuclear receptor subfamily 1 group H member 4)
- NR4A2 (nuclear receptor subfamily 4 group A member 2)
- NSD1 (nuclear receptor binding SET domain protein 1)
- PADI2 (peptidyl arginine deiminase 2)
- PAGR1 (PAXIP1 associated glutamate rich protein 1)
- PARK7 (Parkinsonism associated deglycase)
- PKN1 (protein kinase N1)
- PPARGC1B (PPARG coactivator 1 beta)
- PRKCB (protein kinase C beta)
- PRMT2 (protein arginine methyltransferase 2)
- RARG (retinoic acid receptor gamma)
- RNF14 (ring finger protein 14)
- RNF6 (ring finger protein 6)
- RXRA (retinoid X receptor alpha)
- SMARCA4 (SWI/SNF related, matrix associated, actin dependent regulator of chromatin, subfamily a, member 4)
- SRARP (steroid receptor associated and regulated protein)
- STAT5B (signal transducer and activator of transcription 5B)
- STRN (striatin)
- TAF10 (TATA-box binding protein associated factor 10)
- TAF11 (TATA-box binding protein associated factor 11)
- TAF7 (TATA-box binding protein associated factor 7)
- TCF21 (transcription factor 21)
- TGFB1I1 (transforming growth factor beta 1 induced transcript 1)
- THRAP3 (thyroid hormone receptor associated protein 3)
- TMF1 (TATA element modulatory factor 1)
- TOB2 (transducer of ERBB2, 2)
- TRIM68 (tripartite motif containing 68)
- VDR (vitamin D receptor)
- WBP2 (WW domain binding protein 2)
- WIPI1 (WD repeat domain, phosphoinositide interacting 1)
- ZBTB7A (zinc finger and BTB domain containing 7A)
- ZNF366 (zinc finger protein 366)

Identifier: GO:0016922
Synonyms: ligand-dependent nuclear receptor binding; nuclear hormone receptor binding
Parent terms: is a RNA polymerase II-specific DNA-binding transcription factor binding
Child terms with annotated genes: nuclear estrogen receptor binding (28); nuclear mineralocorticoid receptor binding (1); nuclear progesterone receptor binding (1); nuclear glucocorticoid receptor binding (5); nuclear vitamin D receptor binding (6); nuclear retinoic acid receptor binding (14); nuclear thyroid hormone receptor binding (16); nuclear androgen receptor binding (25)
